# nucleobase-containing compound transport

Organism: Saccharomyces cerevisiae S288C
Source: Gene Ontology annotations
Aspect: biological process
Evidence codes: IMP mutant phenotype

The directed movement of nucleobases, nucleosides, nucleotides and nucleic acids, into, out of or within a cell, or between cells, by means of some agent such as a transporter or pore.

Genes annotated directly (1):
- SNG1 (Sng1p): involved in, IMP PMID:20424846

Further genes annotated to more specific terms (136):
YDJ1 SXM1 UTP8 ODC2 NUP116 YIA6 NUP157 TOM20 FCY2 MRD1 YEA6 MVB12 GBP2 YOR365C CBC2 ZDS1 TEF2 RNA1 MRX21 DBP5 NIC96 PXA1 MEX67 SNF7 LTV1
BRO1 FAA2 FLC2 NUP84 SNF8 GLE2 SSA2 FUN26 SAL1 SHE3 ODC1 YRA2 VPS36 SOL1 AAC3 RSP5 SIS1 SGF73 NUP42 THP2 CEX1 MTR2 NSP1 NUP49 SUB2
SRM1 NUP159 MSN5 POR1 UTP9 HMT1 THO1 VPS28 HSE1 ASM4 BUL1 VPS24 UTP22 TEF1 HVG1 POR2 ANT1 CDC31 MLP2 CRM1 AAC1 CSE1 UBP15 HPR1 NUP2
SSL2 LEU5 PML1 MCD4 YMD8 VRG4 FLC1 GFD1 HRB1 GLE1 NUP85 THP1 NUP145 LOS1 SAC3 YRB1 NUP120 NUP170 YBR220C FLX1 FUI1 FLC3 DID4 VPS25 HUT1
NUP188 DOA4 NUP100 GGC1 MTR10 YBR219C PXA2 THO2 SOL2 SPT6 RIM2 YRA1 TEX1 PET9 NUP82 MLP1 NAB2 GSP2 YEA4 SPN1 PSE1 NUP60 STO1 ENP1 SEM1
NRT1 VPS27 SUS1 SRN2 NUP1 VPS20 NUP133 IST3 STP22 MFT1 GSP1

Identifier: GO:0015931
Parent terms: is a nitrogen compound transport
Child terms with annotated genes: nucleotide transport (37); nucleotide-sugar transmembrane transport (5); nucleoside transport (4); coenzyme A transport (1); fatty-acyl-CoA transport (5); nucleic acid transport (86)
